GBP6
Homo sapiens, miEAA, miRTarBase mature

microRNAs (24):
hsa-miR-1267, hsa-miR-146a-3p, hsa-miR-3155a, hsa-miR-3155b, hsa-miR-3664-5p, hsa-miR-367-5p, hsa-miR-4423-5p, hsa-miR-4639-3p, hsa-miR-4668-5p, hsa-miR-4714-5p, hsa-miR-4766-5p, hsa-miR-484, hsa-miR-548ae-3p, hsa-miR-548ah-3p, hsa-miR-548aj-3p, hsa-miR-548am-3p, hsa-miR-548aq-3p, hsa-miR-548j-3p, hsa-miR-548x-3p, hsa-miR-628-5p, hsa-miR-6501-5p, hsa-miR-6794-3p, hsa-miR-744-3p, hsa-miR-760
